US8598210, Table XV, 4
Homo sapiens, Probes & Drugs

Targets (4):
- FLT1 (fms related receptor tyrosine kinase 1): biochemical pActivity 4.38
- EGLN1 (egl-9 family hypoxia inducible factor 1): biochemical pActivity 6.19
- EGLN3 (egl-9 family hypoxia inducible factor 3): biochemical pActivity 6.75
- VEGFA (vascular endothelial growth factor A): biochemical pActivity 4.38; cellular pActivity 4.38
